# FOXI1 (forkhead box I1)

Organism: Homo sapiens
Source: ChEA3 tissue library, other lower GI
Content: genes co-expressed with the factor in samples of this tissue

Co-expressed genes (300):
UMOD, HP, SLC22A12, UGT1A6, UGT2B10, APCS, UGT2B4, APOA5, UGT1A9, HAO1, SLC22A6, C3P1, ATP6V1G3, AMBP, HPX, F9, RP11-468N14.3, UGT2B27P, UGT2B7, CTD-2005D20.1, CYP2E1, SLC17A3, CYP2A6, SLC22A7, SERPINA11,
CRP, TMEM174, UGT1A4, MAT1A, PGLYRP2, AQP2, DAO, ITIH1, SERPINC1, NAT8, KNG1, CLCNKA, APOH, FGA, CLCNKB, UGT2B28, C9, UGT2A1, HRG, CYP4A11, ITIH3, RP4-608O15.3, UGT2B17, BAAT, RP11-704M14.2,
ASGR2, APOA2, TF, SLC22A8, RP11-1267H10.3, RP11-618I10.4, PLG, ZNF773, UGT2B15, IGHV1OR15-9, UGT2A3, AHSG, UGT1A8, C8A, UGT1A7, ITIH4, HPD, SPOPL, IGHV1-67, PON1, RP11-1267H10.4, IGLV3-25, IGHV3-19, SLC12A1, FGG,
SLC25A47, IGKV1D-35, FOXI2, IGHV3-38, IGKV1OR2-108, UGT2B11, IGHV1-45, GC, IGHV3-48, UGT1A3, IGHJ3, TMPRSS11E, CH507-152C13.3, IGHJ4, UGT1A10, DTNA, RP11-812E19.9, IGHV3-62, CFHR4, IGLV3-1, IGKV6D-21, IGLV2-18, UGT2A3P7, IGHJ5, CFHR5,
IGHV3-30, LYRM2, IGKV6-21, IGKV2-28, RP11-468N14.7, AC114812.9, IGHV3OR16-12, RPL17P11, USP40, IGHV5-51, IGKV1OR22-1, UGT1A1, UGT1A2P, IGHV3-47, SAA4, UGT1A13P, IGHV3-33, IGKV3-7, IGKV1-9, IGLV3-21, DPYS, IGHV3-6, IGHJ2, MS4A12, CFHR2,
IGKV1D-39, IGLV2-5, CYP2C8, IGKV1-33, APOC4-APOC2, IGKV3-20, IGHV1OR15-2, TMEM72, IGKV2D-40, AZGP1, IGHV3-66, IGKV3-11, ORM1, SLC4A9, C8B, SLC17A2, AC136616.2, KCNJ1, RP13-644M16.5, PROSER1, IGKV1-6, IGHV1-3, CRTAC1, IGHV3-49, UGT1A12P,
BHMT, RP11-468N14.5, MROH2A, IGHV3-71, UGT1A11P, IGLJ3, IGLV8-61, AC114812.10, RP11-294C11.5, IGHV4-28, IGHV7-56, IGKV1-5, UGT1A5, ATP6V0A4, IGHJ3P, IGLC1, IGLV2-11, IGLV3-27, IGHV1-46, FGB, IGHV1-18, IGHV3-23, SLC22A1, RP11-468N14.09, MBL2,
IGHJ1, UGT2B29P, RP11-812E19.14, IGHV3-20, IGKV3D-20, IGLC3, SERPIND1, F2, AC009286.1, PRODH2, IGKV2-26, ADH4, IGLV3-29, VTN, IGHV3-21, IGHV3-35, IGHV3-74, IGLJ2, UGT2B24P, IGKV2D-24, IGHV3-41, IGKV3-15, IGLV5-37, AC114812.5, IGHV3OR15-7,
IGHV3-75, IGLV3-10, IGHV2-5, IGLV2-34, IGLV4-60, IGHV4-61, TAT, IGLV1-44, GDF2, RP11-618I10.2, IGKV1D-8, IGHV3-36, RP11-618I10.1, RP11-1267H10.1, IGKV1D-27, TRAV27, UGT2A2, CH17-224D4.1, CEACAM5, IGLV4-69, RP11-790I12.6, IGHV2-26, NXPE4, IGLV1-40, CLCA4,
HPR, CA2, IGKV1-27, IGHV3-43, CEACAM7, CRYAA, FGF21, IGLC2, IGLV2-8, IGHV3-52, AC141272.1, IGLV7-43, IGLV3-19, IRX1, IGHV3-65, IGHV1-14, IGKV2D-18, IGHV3-25, IGLJ1, ADH1C, RPS28P7, PRR35, IGHV3OR16-9, RP11-618I10.3, IGHV1-12,
IGLV1-47, DNAJB3P, PSMC1P5, IGHV3-72, CPB2, IGKV1OR2-11, IGKV1OR2-9, RP11-1166P10.8, IGKV1-17, SLC34A1, RP11-468N14.1, AMPD1, IGKV2-24, IGLV2-33, IGLV1-41, IGKV1D-43, RP11-468N14.6, SCML2P1, OGDHL, IGHV3-53, IGHV3-11, IGHV1-69-2, IGHV3-42, IGHA2, IGHV4-59,
IGHV4-39, IGLV2-14, IGKV1-37, IGKV1D-13, IGHV1OR15-1, RP11-294C11.4, ATP6V1B1, CTC-429P9.4, FCN2, IGHV4-34, GLS2, IGKV3D-15, CTD-2007N20.1, FTH1P22, FAM30B, IGLV1-51, UGT2B25P, AQP10, HJV, CA1, CPN1, XXBAC-BPG116M5.17, IGHA1, CEACAM6, IGHV3-60
